skeletal muscle contraction
Danio rerio, FishEnrichr library Phenotype GeneRIF Predicted zscore

Set type: genes predicted for the term from their co-expression with genes already linked to it

Genes (84):
- actc2 (actin, alpha, cardiac muscle 2)
- actn3a (actinin alpha 3a)
- ajuba (ajuba LIM protein)
- anxa3a (annexin A3a)
- arxa (aristaless related homeobox a)
- ascl1b (achaete-scute family bHLH transcription factor 1b)
- atp1a2a (ATPase Na+/K+ transporting subunit alpha 2a)
- boc (BOC cell adhesion associated, oncogene regulated)
- capzb (capping actin protein of muscle Z-line subunit beta)
- cav1 (caveolin 1)
- cav3 (caveolin 3)
- cdon (cell adhesion associated, oncogene regulated)
- cemip2 (cell migration inducing hyaluronidase 2)
- chrnd (cholinergic receptor nicotinic delta subunit)
- col11a2 (collagen, type XI, alpha 2)
- col18a1a (collagen type XVIII alpha 1 chain a)
- col1a1b (collagen, type I, alpha 1b)
- col4a5 (collagen type IV alpha 5 chain)
- col4a6 (collagen, type IV, alpha 6)
- cxcl12b (C-X-C motif chemokine ligand 12b)
- dbx1b (developing brain homeobox 1b)
- dla (deltaA)
- dld (deltaD)
- dmd (dystrophin)
- dtnba (dystrobrevin, beta a)
- egfl6 (EGF like domain multiple 6)
- evx2 (even-skipped homeobox 2)
- fabp1b.1 (fatty acid binding protein 1b, tandem duplicate 1)
- fgf4 (fibroblast growth factor 4)
- fras1 (Fraser extracellular matrix complex subunit 1)
- frem3 (Fras1 related extracellular matrix 3)
- gamt (guanidinoacetate N-methyltransferase)
- gatm (glycine amidinotransferase (L-arginine:glycine amidinotransferase))
- gja2 (gap junction protein, alpha 2)
- gpib (glucose-6-phosphate isomerase b)
- hoxb8a (homeobox B8a)
- hoxc9a (homeobox C9a)
- hoxd4a (homeobox D4a)
- hsp90aa1.1 (heat shock protein 90 alpha family class A member 1, tandem duplicate 1)
- isl2a (ISL LIM homeobox 2a)
- jam3b (junctional adhesion molecule 3b)
- lfng (LFNG O-fucosylpeptide 3-beta-N-acetylglucosaminyltransferase)
- lrrc39 (leucine rich repeat containing 39)
- mdka (midkine a)
- mef2ca (myocyte enhancer factor 2ca)
- meis1b (Meis homeobox 1 b)
- meis3 (myeloid ecotropic viral integration site 3)
- mybpc1 (myosin binding protein C1)
- mybpc2b (myosin binding protein Cb)
- myhz2 (myosin, heavy polypeptide 2, fast muscle specific)
- mylpfa (myosin light chain, phosphorylatable, fast skeletal muscle a)
- myo18aa (myosin XVIIIAa)
- naca (nascent polypeptide associated complex subunit alpha)
- neurog1 (neurogenin 1)
- ngs (notochord granular surface)
- nkx6-1 (NK6 homeobox 1)
- nme2b.2 (NME/NM23 nucleoside diphosphate kinase 2b, tandem duplicate 2)
- notch3 (notch receptor 3)
- nr2f1a (nuclear receptor subfamily 2, group F, member 1a)
- pdlim7 (PDZ and LIM domain 7)
- plod1a (procollagen-lysine, 2-oxoglutarate 5-dioxygenase 1a)
- pou3f2b (POU class 3 homeobox 2b)
- ppp2r3a (protein phosphatase 2, regulatory subunit B'', alpha)
- prdm12b (PR domain containing 12b)
- ptch2 (patched 2)
- rapsn (receptor-associated protein of the synapse, 43kD)
- rbm24b (RNA binding motif protein 24b)
- rpl5a (ribosomal protein L5a)
- rtn4a (reticulon 4a)
- sgca (sarcoglycan, alpha)
- sgcd (sarcoglycan, delta (dystrophin-associated glycoprotein))
- smyd1a (SET and MYND domain containing 1a)
- smyd1b (SET and MYND domain containing 1b)
- smyhc1 (slow myosin heavy chain 1)
- stac3 (SH3 and cysteine rich domain 3)
- styxl2 (serine/threonine/tyrosine interacting like 2)
- tmod4 (tropomodulin 4 (muscle))
- tnni2a.4 (troponin I type 2a (skeletal, fast), tandem duplicate 4)
- tnnt2c (troponin T2c, cardiac)
- tnnt3a (troponin T type 3a (skeletal, fast))
- trim63a (tripartite motif containing 63a)
- unc45b (unc-45 myosin chaperone B)
- vdac2 (voltage-dependent anion channel 2)
- znf503 (zinc finger protein 503)
